Phenotype: abnormal somatic hypermutation frequency
Species: Mus musculus
Database: Mouse Genome Informatics, Mammalian Phenotype annotations of single-gene genotypes
Description: any anomaly in the high frequency of programmed mutation that occurs in the gene segments encoding the variable regions of antibodies during the differentiation of individual B lymphocytes into antibody producing plasma cells
Identifier: MP:0004815
Synonyms: abnormal SHM
Parent terms: is a abnormal B cell differentiation; is a abnormal adaptive immunity

Genes whose perturbation gives this phenotype (17):
- Aicda (activation-induced cytidine deaminase): Aicda<tm1Hon>/Aicda<tm1Hon> PMID:18455451; Aicda<tm1Hon>/Aicda<+> PMID:18838546; Aicda<tm3Mnz>/Aicda<+> PMID:18838546; 7 more
- Bach2 (BTB and CNC homology, basic leucine zipper transcription factor 2): Bach2<tm1Igar>/Bach2<tm1Igar> PMID:15152264
- Bcl6 (B cell leukemia/lymphoma 6): Bcl6<tm1.1Jwan>/Bcl6<tm1.1Jwan> PMID:22962683
- Exo1 (exonuclease 1): Exo1<tm2Wed>/Exo1<tm2Wed> PMID:23754438
- Fam72a (family with sequence similarity 72, member A): Fam72a<tm1.1(KOMP)Vlcg>/Fam72a<tm1.1(KOMP)Vlcg> PMID:34819670
- Fcamr (Fc receptor, IgA, IgM, high affinity): Fcamr<tm1Shib>/Fcamr<tm1Shib> PMID:19549827
- Hoxc4 (homeobox C4): Hoxc4<tm2.1Mrc>/Hoxc4<tm2.1Mrc> PMID:19363484
- Igh (immunoglobulin heavy chain complex): Igh<tm7(VHB1-8)Cgn>/Igh<+> PMID:9697840; Igh<tm8(VHB1-8)Cgn>/Igh<+> PMID:9697840; Igh<tm9(VHB1-8)Cgn>/Igh<+> PMID:9697840; 2 more
- Msh2 (mutS homolog 2): Msh2<tm1Htr>/Msh2<tm1Htr> PMID:19901081; Msh2<tm1Mak>/Msh2<tm1Mak> PMID:34819670
- Pcna (proliferating cell nuclear antigen): Pcna<tm1Jcbs>/Pcna<tm1Jcbs> PMID:17664295; Pcna<tm1Jcbs>/Pcna<tm1Jcbs> PMID:19901081
- Pkn1 (protein kinase N1): Pkn1<tm1Kik>/Pkn1<tm1Kik> PMID:23223530
- Polb (polymerase (DNA directed), beta): Polb<tm1.1Jbsw>/Polb<tm1.1Jbsw> PMID:24388753
- Polq (polymerase (DNA directed), theta): Polq<tm1Jcs>/Polq<tm1Jcs> PMID:16222339; Polq<tm2Jow>/Polq<tm2Jow> PMID:16890500; Polq<tm1Jow>/Polq<tm1Jow> PMID:16172387
- Primpol (primase and polymerase (DNA-directed)): Primpol<em1Nki>/Primpol<em1Nki> PMID:26926109
- Rev1 (REV1, DNA directed polymerase): Rev1<tm1Ndew>/Rev1<tm1Ndew> PMID:16476771; Rev1<tm1.1Jow>/Rev1<tm1.1Jow> PMID:19587019
- Rev3l (REV3 like, DNA directed polymerase zeta catalytic subunit): Rev3l<tm1.1Kunk>/Rev3l<tm1.1Kunk> PMID:22547703
- Ung (uracil DNA glycosylase): Ung<tm1Tld>/Ung<tm1Tld> PMID:19901081
